Organism: Macaca mulatta
Source: Gene Ontology annotations
Aspect: biological process
Evidence codes: IBA biological aspect of ancestor

Genes annotated directly (3):
- GUCY1A1 (guanylate cyclase 1 soluble subunit alpha 1): involved in, IBA
- GUCY1A2 (guanylate cyclase 1 soluble subunit alpha 2): involved in, IBA
- GUCY1B1 (guanylate cyclase 1 soluble subunit beta 1): involved in, IBA

Further genes annotated to more specific terms (120):
- A0A5F7ZAL9
- ACAA2 (acetyl-CoA acyltransferase 2)
- ADA (adenosine deaminase)
- ADAM17 (ADAM metallopeptidase domain 17)
- ADAM8 (ADAM metallopeptidase domain 8)
- ADO (2-aminoethanethiol dioxygenase)
- AJUBA (ajuba LIM protein)
- ALAS2 (5'-aminolevulinate synthase 2)
- ALKBH5 (alkB homolog 5, RNA demethylase)
- ANG (angiogenin)
- ANGPT4 (angiopoietin 4)
- ARNT (aryl hydrocarbon receptor nuclear translocator)
- ARNT2 (aryl hydrocarbon receptor nuclear translocator 2)
- ASCL2 (achaete-scute family bHLH transcription factor 2)
- ATF2 (activating transcription factor 2)
- ATG7 (autophagy related 7)
- ATP6AP1 (ATPase H+ transporting accessory protein 1)
- ATP6V0A2 (ATPase H+ transporting V0 subunit a2)
- ATP6V0D1 (ATPase H+ transporting V0 subunit d1)
- ATP6V1G1 (ATPase H+ transporting V1 subunit G1)
- BAD (BCL2 associated agonist of cell death)
- CA3 (carbonic anhydrase 3)
- CBFA2T3 (CBFA2/RUNX1 partner transcriptional co-repressor 3)
- CCND2 (cyclin D2)
- CHRNA7 (cholinergic receptor nicotinic alpha 7 subunit)
- CHRNB2 (cholinergic receptor nicotinic beta 2 subunit)
- CIAO3 (cytosolic iron-sulfur assembly component 3)
- CITED2 (Cbp/p300 interacting transactivator with Glu/Asp rich carboxy-terminal domain 2)
- CLDN3 (claudin 3)
- COXFA4L2 (cytochrome c oxidase hypoxia associated subunit FA4L2)
- CPEB2 (cytoplasmic polyadenylation element binding protein 2)
- CXCR4 (C-X-C motif chemokine receptor 4)
- DDIT4 (DNA damage inducible transcript 4)
- DPP4 (dipeptidyl peptidase 4)
- EGLN1 (egl-9 family hypoxia inducible factor 1)
- EGLN2 (egl-9 family hypoxia inducible factor 2)
- EGLN3 (egl-9 family hypoxia inducible factor 3)
- EGR1 (early growth response 1)
- EP300 (E1A binding protein p300)
- EPAS1 (endothelial PAS domain protein 1)
- FABP1 (fatty acid binding protein 1)
- FAM162A (family with sequence similarity 162 member A)
- FMN2 (formin 2)
- FOXO1 (forkhead box O1)
- GATA6 (GATA binding protein 6)
- HIF1A (hypoxia inducible factor 1 subunit alpha)
- HIF3A (hypoxia inducible factor 3 subunit alpha)
- HMOX2 (heme oxygenase 2)
- HP1BP3 (heterochromatin protein 1 binding protein 3)
- HSP90B1 (heat shock protein 90 beta family member 1)
- HYOU1 (hypoxia up-regulated 1)
- ITPR1 (inositol 1,4,5-trisphosphate receptor type 1)
- ITPR2 (inositol 1,4,5-trisphosphate receptor type 2)
- KCNMA1 (potassium calcium-activated channel subfamily M alpha 1)
- LIMD1 (LIM domain containing 1)
- LMNA (lamin A/C)
- LONP1 (lon peptidase 1, mitochondrial)
- LOXL2 (lysyl oxidase like 2)
- MDM2 (MDM2 proto-oncogene)
- MDM4 (MDM4 regulator of p53)
- MMP2 (matrix metallopeptidase 2)
- MT3 (metallothionein 3)
- MTOR (mechanistic target of rapamycin kinase)
- MYC (MYC proto-oncogene, bHLH transcription factor)
- MYOCD (myocardin)
- NDRG1 (N-myc downstream regulated 1)
- NFE2L2 (NFE2 like bZIP transcription factor 2)
- NGB (neuroglobin)
- NKX3-1 (NK3 homeobox 1)
- NOP53 (NOP53 ribosome biogenesis factor)
- NOS1 (nitric oxide synthase 1)
- NOTCH1 (notch receptor 1)
- NPEPPS (aminopeptidase puromycin sensitive)
- NPPC (natriuretic peptide C)
- P4HB (prolyl 4-hydroxylase subunit beta)
- PDK1 (pyruvate dehydrogenase kinase 1)
- PDK3 (pyruvate dehydrogenase kinase 3)
- PGF (placental growth factor)
- PGK1 (phosphoglycerate kinase 1)
- PIN1 (peptidylprolyl cis/trans isomerase, NIMA-interacting 1)
- PINK1 (PTEN induced kinase 1)
- PLEKHN1 (pleckstrin homology domain containing N1)
- PLOD1 (procollagen-lysine,2-oxoglutarate 5-dioxygenase 1)
- PLOD2 (procollagen-lysine,2-oxoglutarate 5-dioxygenase 2)
- PML (PML nuclear body scaffold)
- PTGIS (prostaglandin I2 synthase)
- PTGS2 (prostaglandin-endoperoxide synthase 2)
- REST (RE1 silencing transcription factor)
- RGCC (regulator of cell cycle)
- RORA (RAR related orphan receptor A)
- RYR1 (ryanodine receptor 1)
- RYR2 (ryanodine receptor 2)
- SFRP1 (secreted frizzled related protein 1)
- SIRT1 (sirtuin 1)
- SIRT2 (sirtuin 2)
- SLC8A3 (solute carrier family 8 member A3)
- SMAD3 (SMAD family member 3)
- SMAD4 (SMAD family member 4)
- SRF (serum response factor)
- SUV39H1 (SUV39H1 histone lysine methyltransferase)
- SUV39H2 (SUV39H2 histone lysine methyltransferase)
- TBL2 (transducin beta like 2)
- TERT (telomerase reverse transcriptase)
- TGFB1 (transforming growth factor beta 1)
- TGFB2 (transforming growth factor beta 2)
- TGFB3 (transforming growth factor beta 3)
- TH (tyrosine hydroxylase)
- TM9SF4 (transmembrane 9 superfamily member 4)
- TP53 (tumor protein p53)
- UBQLN1 (ubiquilin 1)
- UCP2 (uncoupling protein 2)
- USF1 (upstream transcription factor 1)
- VEGFA (vascular endothelial growth factor A)
- VEGFB (vascular endothelial growth factor B)
- VEGFC (vascular endothelial growth factor C)
- VEGFD (vascular endothelial growth factor D)
- VMA12 (vacuolar ATPase assembly factor VMA12)
- VMA22 (vacuolar ATPase assembly factor VMA22)
- WTIP (WT1 interacting protein)
- ZFP36L1 (ZFP36 ring finger protein like 1)

GO term: response to oxygen levels
Any process that results in a change in state or activity of a cell or an organism (in terms of movement, secretion, enzyme production, gene expression, etc.) as a result of a stimulus reflecting the presence, absence, or concentration of oxygen.
Identifier: GO:0070482
Parent terms: is a response to abiotic stimulus
Child terms with annotated genes: detection of oxygen (1); response to decreased oxygen levels (112); response to increased oxygen levels (8); cellular response to oxygen levels (66)
